Organism: Mus musculus (genes given as human orthologs)
Source: Harmonizome dataset MPO Gene-Phenotype Associations
Set type: phenotype
Association: gene-phenotype associations from phenotyping studies of knockout mice
Measurement: association by various assays depending on phenotype

Genes (29):
AIRE, ALS2, C3, CD28, CD4, CX3CR1, CXCL10, FAS, FASLG, GALC, HEXB, HLA-A, IFNB1, IL4, IL6, LGALS3, MAVS, MFSD8, MGAT5B, MMP2, NLRP3, PPT1, PRF1, PSAP, RNF128,
SH3BP2, SUMF1, TBX21, TGFB1

Gene list: cns inflammation
Link: http://www.informatics.jax.org/searches/Phat.cgi?id=MP:0006082
